Structure: esophageal region
Species: Mus musculus
Database: Alliance of Genome Resources curated wild-type expression
Identifier: EMAPA:16700
Parent terms: part of foregut
Child terms with annotated genes: esophageal region mesenchyme (1); esophageal region epithelium (2); esophageal region mesentery (1); esophageal region vascular element (1)
Aspect: anatomical structure

Genes expressed here (13):
- Dach2 (dachshund family transcription factor 2): (TS15, RT-PCR) PMID:18023262
- Fgf10 (fibroblast growth factor 10): (TS15, RT-PCR) PMID:18023262; (TS14, RT-PCR) PMID:18023262
- Foxo1 (forkhead box O1): (TS15, RT-PCR) PMID:18023262
- Grhl2 (grainyhead like transcription factor 2): (TS15, immunohistochemistry) PMID:22955271
- Gtf2ird1 (general transcription factor II I repeat domain-containing 1): (TS15, immunohistochemistry) PMID:12971990
- Irx5 (Iroquois homeobox 5): (TS15, RT-PCR) PMID:18023262
- Isl1 (ISL1 transcription factor, LIM/homeodomain): (TS15, RT-PCR) PMID:18023262
- Mnx1 (motor neuron and pancreas homeobox 1): (TS15, RT-PCR) PMID:18023262
- Msc (musculin): (TS15, RNA in situ) PMID:18023262
- Nkx2-1 (NK2 homeobox 1): (TS14, RT-PCR) PMID:18023262; (TS15, immunohistochemistry) PMID:22955271; 1 more
- Scpep1 (serine carboxypeptidase 1): (TS15, immunohistochemistry) PMID:16461364
- Smarce1 (SWI/SNF related BAF chromatin remodeling complex subunit E1): (TS15, RT-PCR) PMID:18023262
- Tgfbi (transforming growth factor, beta induced): (TS15, RNA in situ) PMID:15328023

Further genes annotated to more specific terms (3):
F3, Sgk1, Six2
